# BL749 (PELP1)

Organism: Homo sapiens
Source: Harmonizome dataset NURSA Protein Complexes
Set type: protein complex
Association: protein-protein complex associations by identification of protein in complex recovered using IP-MS
Measurement: protein complex by immuno-precipitation followed by mass spectrometry

Genes (139):
- ACTC1 (actin alpha cardiac muscle 1)
- ACTG1 (actin gamma 1)
- ACTG2 (actin gamma 2, smooth muscle)
- AMPD2 (adenosine monophosphate deaminase 2)
- ANXA2 (annexin A2)
- ARMC8 (armadillo repeat containing 8)
- CACYBP (calcyclin binding protein)
- CAPRIN1 (cell cycle associated protein 1)
- CBS (cystathionine beta-synthase)
- CCAR2 (cell cycle and apoptosis regulator 2)
- CCT4 (chaperonin containing TCP1 subunit 4)
- CCT8 (chaperonin containing TCP1 subunit 8)
- CHP2 (calcineurin like EF-hand protein 2)
- CNOT1 (CCR4-NOT transcription complex subunit 1)
- CNOT12 (CCR4-NOT transcription complex subunit 12)
- CNOT2 (CCR4-NOT transcription complex subunit 2)
- CNOT3 (CCR4-NOT transcription complex subunit 3)
- CNOT6L (CCR4-NOT transcription complex subunit 6 like)
- CNOT7 (CCR4-NOT transcription complex subunit 7)
- CNOT9 (CCR4-NOT transcription complex subunit 9)
- COPZ1 (coat protein complex I subunit zeta 1)
- DDB1 (damage specific DNA binding protein 1)
- DDX17 (DEAD-box helicase 17)
- DNAJA1 (DnaJ heat shock protein family (Hsp40) member A1)
- DYNC1H1 (dynein cytoplasmic 1 heavy chain 1)
- DYNC1I2 (dynein cytoplasmic 1 intermediate chain 2)
- DYNC1LI1 (dynein cytoplasmic 1 light intermediate chain 1)
- DYNC1LI2 (dynein cytoplasmic 1 light intermediate chain 2)
- DYNLL2 (dynein light chain LC8-type 2)
- DYNLRB2 (dynein light chain roadblock-type 2)
- DYNLT1 (dynein light chain Tctex-type 1)
- EEF1A1 (eukaryotic translation elongation factor 1 alpha 1)
- EEF1A2 (eukaryotic translation elongation factor 1 alpha 2)
- EEF2 (eukaryotic translation elongation factor 2)
- ENAH (ENAH actin regulator)
- ENO1 (enolase 1)
- FASN (fatty acid synthase)
- FBXO45 (F-box protein 45)
- FSTL5 (follistatin like 5)
- GAPDH (glyceraldehyde-3-phosphate dehydrogenase)
- GID4 (GID complex subunit 4 homolog)
- GID8 (GID complex subunit 8 homolog)
- GPI (glucose-6-phosphate isomerase)
- H2AZ2 (H2A.Z variant histone 2)
- HNRNPU (heterogeneous nuclear ribonucleoprotein U)
- HSP90AA1 (heat shock protein 90 alpha family class A member 1)
- HSP90AB1 (heat shock protein 90 alpha family class B member 1)
- HSPA1B (heat shock protein family A (Hsp70) member 1B)
- HSPA1L (heat shock protein family A (Hsp70) member 1 like)
- HSPA2 (heat shock protein family A (Hsp70) member 2)
- HSPA5 (heat shock protein family A (Hsp70) member 5)
- HSPA6 (heat shock protein family A (Hsp70) member 6)
- HSPA8 (heat shock protein family A (Hsp70) member 8)
- HSPB1 (heat shock protein family B (small) member 1)
- HSPH1 (heat shock protein family H (Hsp110) member 1)
- IARS1 (isoleucyl-tRNA synthetase 1)
- IPO5 (importin 5)
- IQGAP1 (IQ motif containing GTPase activating protein 1)
- KPNB1 (karyopherin subunit beta 1)
- LARS1 (leucyl-tRNA synthetase 1)
- LAS1L (LAS1 like ribosome biogenesis factor)
- LATS1 (large tumor suppressor kinase 1)
- LDB2 (LIM domain binding 2)
- LDHA (lactate dehydrogenase A)
- LDHB (lactate dehydrogenase B)
- LMNA (lamin A/C)
- MAEA (macrophage erythroblast attacher, E3 ubiquitin ligase)
- MAGEB1 (MAGE family member B1)
- MDC1 (mediator of DNA damage checkpoint 1)
- MKLN1 (muskelin 1)
- MPRIP (myosin phosphatase Rho interacting protein)
- MYCBP2 (MYC binding protein 2)
- NAP1L4 (nucleosome assembly protein 1 like 4)
- NAT10 (N-acetyltransferase 10)
- NDUFA9 (NADH:ubiquinone oxidoreductase subunit A9)
- NFX1 (nuclear transcription factor, X-box binding 1)
- NME1-NME2 (NME1-NME2 readthrough)
- NOL9 (nucleolar protein 9)
- PAF1 (PAF1 component of Paf1/RNA polymerase II complex)
- PELP1 (proline, glutamate and leucine rich protein 1)
- PFN1 (profilin 1)
- PGK1 (phosphoglycerate kinase 1)
- PKD1 (polycystin 1, transient receptor potential channel interacting)
- PKM (pyruvate kinase M1/2)
- PKP3 (plakophilin 3)
- PRDX1 (peroxiredoxin 1)
- PRKDC (protein kinase, DNA-activated, catalytic subunit)
- RAN (RAN, member RAS oncogene family)
- RANBP10 (RAN binding protein 10)
- RANBP6 (RAN binding protein 6)
- RANBP9 (RAN binding protein 9)
- RAPH1 (Ras association (RalGDS/AF-6) and pleckstrin homology domains 1)
- RMND5A (required for meiotic nuclear division 5 homolog A)
- RPL11 (ribosomal protein L11)
- RPLP0 (ribosomal protein lateral stalk subunit P0)
- RPS27A (ribosomal protein S27a)
- S100P (S100 calcium binding protein P)
- SCYL1 (SCY1 like pseudokinase 1)
- SEC16A (SEC16 homolog A, endoplasmic reticulum export factor)
- SEC23A (SEC23 homolog A, COPII component)
- SEC23B (SEC23 homolog B, COPII component)
- SEC24A (SEC24 homolog A, COPII component)
- SEC24B (SEC24 homolog B, COPII component)
- SEC24C (SEC24 homolog C, COPII component)
- SEC31A (SEC31 homolog A, COPII component)
- SENP3 (SUMO specific peptidase 3)
- SF3A1 (splicing factor 3a subunit 1)
- SF3A3 (splicing factor 3a subunit 3)
- SF3B3 (splicing factor 3b subunit 3)
- TAGLN3 (transgelin 3)
- TEX10 (testis expressed 10)
- TFG (trafficking from ER to golgi regulator)
- TKT (transketolase)
- TOP2A (DNA topoisomerase II alpha)
- TPI1 (triosephosphate isomerase 1)
- TRIM28 (tripartite motif containing 28)
- TUBA1B (tubulin alpha 1b)
- TUBA1C (tubulin alpha 1c)
- TUBA3E (tubulin alpha 3e)
- TUBA4A (tubulin alpha 4a)
- TUBB (tubulin beta class I)
- TUBB2A (tubulin beta 2A class IIa)
- TUBB4B (tubulin beta 4B class IVb)
- TUBB6 (tubulin beta 6 class V)
- TUBB7P (tubulin beta 7 pseudogene)
- TXN (thioredoxin)
- UBA52 (ubiquitin A-52 residue ribosomal protein fusion product 1)
- USP9X (ubiquitin specific peptidase 9 X-linked)
- USP9Y (ubiquitin specific peptidase 9 Y-linked)
- VASP (vasodilator stimulated phosphoprotein)
- VIM (vimentin)
- WDR18 (WD repeat domain 18)
- WDR26 (WD repeat domain 26)
- WDR81 (WD repeat domain 81)
- WDR91 (WD repeat domain 91)
- YPEL5 (yippee like 5)
- YWHAB (tyrosine 3-monooxygenase/tryptophan 5-monooxygenase activation protein beta)
- YWHAE (tyrosine 3-monooxygenase/tryptophan 5-monooxygenase activation protein epsilon)
- YWHAZ (tyrosine 3-monooxygenase/tryptophan 5-monooxygenase activation protein zeta)
